Organism: Rattus norvegicus
Source: Gene Ontology annotations
Aspect: cellular component
Evidence codes: IBA biological aspect of ancestor

Genes annotated directly (2):
- Nol6 (nucleolar protein 6): part of, IBA
- Rrp7a (ribosomal RNA processing 7 homolog A): part of, IBA

GO term: CURI complex
A protein complex that is involved in the transcription of ribosomal genes. In Saccharomyces this complex consists of Ckb2p, Utp22p, Rrp7p and Ifh1p.
Identifier: GO:0032545
Parent terms: is a nuclear protein-containing complex
